Decreased CSF 5-hydroxyindolacetic acid concentration
Homo sapiens, Human Phenotype Ontology gene annotations

5-HIAA (5-hydroxyindolacetic acid) concentration in the cerebrospinal fluid (CSF) is below the lower limit of normal.

Identifier: HP:0025455
Synonyms: Decreased CSF 5-HIAA; Low CSF 5-HIAA; Low CSF 5-hydroxyindolacetic acid
Parent terms: is a Abnormal CSF metabolite concentration

Genes with this phenotype in their diseases (4):
- ERCC6 (ERCC excision repair 6, chromatin remodeling factor): De Sanctis-Cacchione syndrome (OMIM:278800, 2/2)
- NGLY1 (N-glycanase 1): congenital disorder of deglycosylation 1 (OMIM:615273); Alacrimia-choreoathetosis-liver dysfunction syndrome (ORPHA:404454, frequent)
- PTS (6-pyruvoyltetrahydropterin synthase): BH4-deficient hyperphenylalaninemia A (OMIM:261640, 1/2)
- DDC (dopa decarboxylase): Aromatic L-amino acid decarboxylase deficiency (ORPHA:35708, very frequent)
